Set: optic vesicle
Species: Danio rerio
Database: FishEnrichr library Phenotype GeneRIF
Set type: genes linked to the term through PubMed papers that mention both

Genes (13):
- dzank1 (double zinc ribbon and ankyrin repeat domains 1)
- cc2d2a (coiled-coil and C2 domain containing 2A)
- ahr2 (aryl hydrocarbon receptor 2)
- fgf1a (fibroblast growth factor 1a)
- enpp2 (ectonucleotide pyrophosphatase/phosphodiesterase 2)
- shha (sonic hedgehog signaling molecule a)
- rab8a (RAB8A, member RAS oncogene family)
- znf703 (zinc finger protein 703)
- get1 (guided entry of tail-anchored proteins factor 1)
- hdac1 (histone deacetylase 1)
- sox9b (SRY-box transcription factor 9b)
- ninl (ninein-like)
- lama1 (laminin subunit alpha 1)
